Organism: Danio rerio
Source: Gene Ontology annotations
Aspect: biological process
Evidence codes: IEA electronic annotation; IEP expression pattern; IGI genetic interaction; IMP mutant phenotype

Genes annotated directly (17):
- chrd (chordin): acts upstream of or within, IGI with ZFIN:ZDB-MRPHLNO-050221-6, ZFIN:ZDB-MRPHLNO-060320-5, ZFIN:ZDB-MRPHLNO-101102-5 PMID:19418450
- dlx3b (distal-less homeobox 3b): acts upstream of or within, IGI with ZFIN:ZDB-MRPHLNO-050208-13, ZFIN:ZDB-MRPHLNO-070504-2 PMID:12070088; IGI with ZFIN:ZDB-MRPHLNO-050208-13, ZFIN:ZDB-MRPHLNO-070504-3 PMID:12070088; IGI with ZFIN:ZDB-MRPHLNO-070504-1, ZFIN:ZDB-MRPHLNO-070504-2 PMID:12070088; IGI with ZFIN:ZDB-MRPHLNO-070504-1, ZFIN:ZDB-MRPHLNO-070504-3 PMID:12070088; 8 more
- dlx4b (distal-less homeobox 4b): acts upstream of or within, IGI with ZFIN:ZDB-MRPHLNO-050208-13, ZFIN:ZDB-MRPHLNO-070504-2 PMID:12070088; IGI with ZFIN:ZDB-MRPHLNO-050208-13, ZFIN:ZDB-MRPHLNO-070504-3 PMID:12070088; IGI with ZFIN:ZDB-MRPHLNO-070504-1, ZFIN:ZDB-MRPHLNO-070504-2 PMID:12070088; IGI with ZFIN:ZDB-MRPHLNO-070504-1, ZFIN:ZDB-MRPHLNO-070504-3 PMID:12070088; 2 more
- fgf3 (fibroblast growth factor 3): acts upstream of or within, IGI with fgf8a PMID:12642489; IMP PMID:14757644; IMP PMID:15459102; IGI with ZFIN:ZDB-GENO-070430-5, ZFIN:ZDB-MRPHLNO-060705-2 PMID:17522161; 1 more
- fgf8a (fibroblast growth factor 8a): acts upstream of or within, IGI with fgf3 PMID:12642489; IGI with pax8 PMID:15459102; IMP PMID:15459102; IMP PMID:17522161; 1 more
- fsta (follistatin a): acts upstream of or within, IGI with ZFIN:ZDB-MRPHLNO-050221-6, ZFIN:ZDB-MRPHLNO-060320-5, ZFIN:ZDB-MRPHLNO-101102-5 PMID:19418450
- gata3 (GATA binding protein 3): acts upstream of or within, IGI with ZFIN:ZDB-MRPHLNO-061106-7, ZFIN:ZDB-MRPHLNO-101026-8 PMID:23078916
- hnf1ba (HNF1 homeobox Ba): acts upstream of or within, IMP PMID:17137573
- msx1b (muscle segment homeobox 1b): acts upstream of or within, IGI with ZFIN:ZDB-MRPHLNO-070215-2, ZFIN:ZDB-MRPHLNO-070215-3 PMID:16631154 | involved in, IEA
- msx2b (muscle segment homeobox 2b): involved in, IEA
- msx3 (muscle segment homeobox 3): acts upstream of or within, IGI with ZFIN:ZDB-MRPHLNO-070215-1, ZFIN:ZDB-MRPHLNO-070215-2 PMID:16631154 | involved in, IEA
- pax8 (paired box 8): acts upstream of or within, IGI with ZFIN:ZDB-GENO-980202-981 PMID:15459102; IGI with ZFIN:ZDB-GENO-980202-822, ZFIN:ZDB-MRPHLNO-050208-1, ZFIN:ZDB-MRPHLNO-050208-2 PMID:15604103; IGI with ZFIN:ZDB-MRPHLNO-041109-2, ZFIN:ZDB-MRPHLNO-041109-4, ZFIN:ZDB-MRPHLNO-050208-1, ZFIN:ZDB-MRPHLNO-050208-2 PMID:15604103; IGI with ZFIN:ZDB-MRPHLNO-050208-1, ZFIN:ZDB-MRPHLNO-050208-13, ZFIN:ZDB-MRPHLNO-050208-2 PMID:15604103; 3 more
- smad5 (SMAD family member 5): acts upstream of or within, IEP PMID:9676195
- sox3 (SRY-box transcription factor 3): acts upstream of or within, IGI with ZFIN:ZDB-MRPHLNO-050208-1, ZFIN:ZDB-MRPHLNO-050208-2, ZFIN:ZDB-MRPHLNO-100527-3 PMID:21215261; IMP PMID:21215261
- sox9a (SRY-box transcription factor 9a): acts upstream of or within, IGI with dlx3b, dlx4b PMID:12668634
- stm (starmaker): acts upstream of or within, IEP PMID:14551434
- tfap2a (transcription factor AP-2 alpha): acts upstream of or within, IGI with ZFIN:ZDB-MRPHLNO-080220-1, ZFIN:ZDB-MRPHLNO-080226-1 PMID:23078916

GO term: otic placode formation
The initial developmental process that will lead to the formation of the vertebrate inner ear. The otic placode forms as a thickening of the head ectoderm adjacent to the developing hindbrain.
Identifier: GO:0043049
Parent terms: is a ectodermal placode formation; part of otic vesicle formation
